Organism: Homo sapiens
Source: Human Phenotype Ontology gene annotations

Genes with this phenotype in their diseases (4):
- CTC1 (CST telomere replication complex component 1): cerebroretinal microangiopathy with calcifications and cysts 1 (OMIM:612199, 6/13)
- ENG (endoglin): telangiectasia, hereditary hemorrhagic, type 1 (OMIM:187300)
- ACVRL1 (activin A receptor like type 1): telangiectasia, hereditary hemorrhagic, type 2 (OMIM:600376, 12/20)
- LRRC8C (leucine rich repeat containing 8 VRAC subunit C): telangiectasia, impaired intellectual development, microcephaly, metaphyseal dysplasia, eye abnormalities, and short stature (OMIM:621056, 1/1)

Phenotype: Gastrointestinal telangiectasia
Telangiectasia affecting the gastrointestinal tract.
Identifier: HP:0002604
Synonyms: GI telangiectasia; Small, enlarged blood vessels near skin
Parent terms: is a Abnormal gastrointestinal vascular morphology; is a Mucosal telangiectasiae
